# Hodgkin's lymphoma

Organism: Rattus norvegicus
Source: Alliance of Genome Resources disease annotations
Evidence codes: IEA electronic annotation

A lymphoma that is marked by the presence of a type of cell called the Reed-Sternberg cell.

Associated genes (14):
- Cd68 (Cd68 molecule): marker via orthology, IEA based on CD68 (Hsa)
- Gstm1 (glutathione S-transferase mu 1): implicated via orthology, IEA based on GSTM1 (Hsa)
- Gstm2 (glutathione S-transferase mu 2): implicated via orthology, IEA based on GSTM1 (Hsa)
- Gstt1 (glutathione S-transferase theta 1): implicated via orthology, IEA based on GSTT1 (Hsa)
- Icam1 (intercellular adhesion molecule 1): marker via orthology, IEA based on ICAM1 (Hsa)
- Il10 (interleukin 10): marker via orthology, IEA based on IL10 (Hsa)
- Il6 (interleukin 6): marker via orthology, IEA based on IL6 (Hsa)
- Jun (Jun proto-oncogene, AP-1 transcription factor subunit): marker via orthology, IEA based on JUN (Hsa)
- Junb (JunB proto-oncogene, AP-1 transcription factor subunit): marker via orthology, IEA based on JUNB (Hsa)
- Klhdc8b (kelch domain containing 8B): implicated via orthology, IEA based on KLHDC8B (Hsa)
- Nfkbia (NFKB inhibitor alpha): implicated via orthology, IEA based on NFKBIA (Hsa)
- Pramef12 (PRAME family member 12): marker via orthology, IEA based on PRAME (Hsa)
- Pramex1 (PRAME like, X-linked 1): marker via orthology, IEA based on PRAME (Hsa)
- Sdc1 (syndecan 1): marker via orthology, IEA based on SDC1 (Hsa)

Identifier: DOID:8567
Synonyms: CHL; HL; Hodgkin's disease; Hodgkin's sarcoma; Hodgkin disease; Hodgkin lymphoma
Parent terms: is a lymphoma
